Organism: Gallus gallus
Source: Gene Ontology annotations
Aspect: biological process
Evidence codes: IEA electronic annotation; ISS sequence or structural similarity

Genes annotated directly (1):
- SCNN1A: involved in, IEA; ISS

Genes annotated directly: involved in, IEA (4):
- EDNRB (endothelin receptor type B)
- ATP1A1 (ATPase Na+/K+ transporting subunit alpha 1)
- SCNN1B
- SCNN1G

Further genes annotated to more specific terms (8):
ATP12A ATP1A2 ATP1A3 ATP1B1 ATP1B3 CHP1 SCNN1D SLC9A3

GO term: sodium ion homeostasis
Any process involved in the maintenance of an internal steady state of sodium ions within an organism or cell.
Identifier: GO:0055078
Parent terms: is a monoatomic cation homeostasis; is a inorganic ion homeostasis
Child terms with annotated genes: intracellular sodium ion homeostasis (12); renal sodium excretion (1)
